CARDIOVASCULAR PHENOTYPE
Homo sapiens, Enrichr library ClinVar 2025

Set type: genes associated with a disease
Resource: https://www.ncbi.nlm.nih.gov/clinvar/

Genes (186):
AARS2, ABCA1, ABCC9, ABCG5, ABCG8, ACTA2, ACTC1, ACTN2, ACVRL1, AKAP9, ALMS1, ALPK3, ANK2, ANKRD1, APOA1, APOA5, APOB, APOC2, APOC3, APOE, BAG3, BCL11B, BGN, BRAF, CACNA1C,
CACNA2D1, CACNB2, CALM1, CALM2, CALM3, CALR3, CASQ2, CAV3, CBL, CCDC40, CDH2, CFH, CHST14, COL1A1, COL1A2, COL3A1, COL5A1, COL5A2, CRYAB, CSRP3, CYP27A1, CYP51A1, DES, DMD, DOLK,
DSC3, DSG2, DSPP, DYNC2LI1, EFEMP2, EMD, ENG, EPHB4, ERLN, EVI2A, EYA4, FBN1, FBN2, FKBP14, FKRP, FKTN, FLNC, FMNL3, FOXE3, FPGT-TNNI3K, GAA, GATA4, GATAD1, GDF2, GPD1L,
GPIHBP1, HCN4, HNRNPH2, HRAS, ILK, JAG1, JPH2, JUP, KCND3, KCNE1, KCNE2, KCNE3, KCNH2, KCNJ2, KCNJ5, KCNJ8, KCNQ1, LAMA4, LAMP2, LCAT, LDB3, LDLR, LDLRAP1, LMF1, LMNA,
LOC102724560, LOX, LPL, LZTR1, MAP2K1, MAP2K2, MAT2A, MED12, MFAP5, MKRN2, MYBPC3, MYH11, MYH6, MYH7, MYL2, MYL3, MYLK, MYOM1, MYOZ2, MYPN, NAT8, NDE1, NEBL, NEXN, NF1,
NKX2-5, NOL6, NOTCH1, NRAS, PCSK9, PDLIM3, PKP2, PLN, PPA2, PPP1CB, PPP1R13L, PRDM5, PRKAG2, PTPN11, RBM20, RNASE3, RPL36A-HNRNPH2, RYR2, SCGB1D1, SCN10A, SCN1B, SCN2B, SCN3B, SCN4B, SCN5A,
SGCD, SGO1, SHOC2, SKI, SLC2A10, SLC4A3, SLCO1B1, SMAD3, SNTA1, SOS1, SOS2, SPRED1, SYNGAP1, TAFAZZIN, TBX1, TBX20, TBX5, TCAP, TECRL, TGFB2, TGFBR1, TGFBR2, THAP7, TMEM43, TNNI3,
TNNT2, TNXB, TPM1, TRDN, TRIM63, TRPM4, TTR, TXNRD2, VANGL1, VCL, ZNF469
